Cell type: Cholinergic amacrine cell, Retina
Species: Mus musculus
Database: CellMarker 2.0
Papers: Hypoxia tolerance in the Norrin-deficient retina and the chronically hypoxic brain studied at single-cell resolution. Proceedings of the National Academy of Sciences of the United States of America 2019 (PMID 30988181)
Tissue: Retina
Condition: normal

Marker genes (1):
- Calretinin: experiment (PMID 30988181)
